microRNA set: negative regulation of the force of heart contraction (GO:0098736)
Species: Homo sapiens
Database: miEAA, GO Annotations indirect mature

microRNAs (27):
- hsa-miR-1-3p
- hsa-miR-1277-5p
- hsa-miR-18a-3p
- hsa-miR-190a-3p
- hsa-miR-21-5p
- hsa-miR-218-5p
- hsa-miR-32-5p
- hsa-miR-335-5p
- hsa-miR-423-5p
- hsa-miR-4290
- hsa-miR-452-3p
- hsa-miR-4747-3p
- hsa-miR-488-5p
- hsa-miR-5011-5p
- hsa-miR-6072
- hsa-miR-6083
- hsa-miR-642a-5p
- hsa-miR-6734-3p
- hsa-miR-6752-3p
- hsa-miR-6806-5p
- hsa-miR-6886-3p
- hsa-miR-6891-3p
- hsa-miR-7106-3p
- hsa-miR-7113-3p
- hsa-miR-92a-3p
- hsa-miR-92b-3p
- hsa-miR-938
